Organism: Arabidopsis thaliana
Source: Gene Ontology annotations
Aspect: biological process
Evidence codes: IBA biological aspect of ancestor; IDA direct assay; IEA electronic annotation; IEP expression pattern; IGI genetic interaction; IMP mutant phenotype; ISS sequence or structural similarity

Genes annotated directly (43):
- RACK1B_AT (receptor for activated C kinase 1B): acts upstream of or within, IEP PMID:21098678 | involved in, IEA
- SAG29 (senescence-associated gene 29): involved in, IEP PMID:20963606
- AT2G44340 (VQ motif-containing protein): acts upstream of or within, IGI with AT3G60090 PMID:29771466
- SPHK1 (sphingosine kinase 1): involved in, IMP PMID:22275366; IEA
- ABO1 (IKI3 family protein): involved in, IMP PMID:16943431
- AT1G03890 (RmlC-like cupins superfamily protein): involved in, IBA
- CRU3 (cruciferin 3): involved in, IDA PMID:18768909; IBA
- BZO2H3 (bZIP transcription factor family protein): acts upstream of or within, IEP PMID:21844310
- RK1 (receptor kinase 1): involved in, IMP PMID:18552232
- AT1G61660 (basic helix-loop-helix (bHLH) DNA-binding superfamily protein): acts upstream of or within, IEP PMID:25827016
- LHCB2.3 (photosystem II light harvesting complex protein 2.3): involved in, ISS
- AT1G02813 (pectinesterase (Protein of unknown function, DUF538)): involved in, IMP PMID:37631202; IBA
- AT3G60090 (VQ motif-containing protein): acts upstream of or within, IGI with AT2G44340 PMID:29771466
- ATARCA (Transducin/WD40 repeat-like superfamily protein): acts upstream of or within, IEP PMID:21098678 | involved in, IEA
- ORS1 (ORGAN SIZE-like protein): involved in, IEP PMID:21457262
- LHCB2.1 (photosystem II light harvesting complex protein 2.1): involved in, ISS
- eIF6A (Translation initiation factor IF6): acts upstream of or within, IEP PMID:21098678
- AT4G02370 (pectinesterase (Protein of unknown function, DUF538)): involved in, IMP PMID:37631202; IBA
- RACK1C_AT (receptor for activated C kinase 1C): acts upstream of or within, IEP PMID:21098678 | involved in, IEA
- HK3 (histidine kinase 3): involved in, IMP PMID:20463025; IEA
- AT2G43140 (basic helix-loop-helix (bHLH) DNA-binding superfamily protein): acts upstream of or within, IEP PMID:26625868
- HOS3-1 (GNS1/SUR4 membrane protein family): involved in, IMP PMID:19529829
- HK2 (histidine kinase 2): involved in, IMP PMID:20463025; IEA
- AT2G28625 (uncharacterized protein): acts upstream of or within, IGI with AT3G56580 PMID:28369480
- UGT74E2 (Uridine diphosphate glycosyltransferase 74E2): acts upstream of or within, IMP PMID:20798329
- RLP41 (receptor like protein 41): involved in, IMP PMID:18434605; IMP PMID:19704533
- CRU2 (cruciferin 2): involved in, IDA PMID:18768909; IBA; IEA
- CRK3: involved in, IEP
- SPHK2 (Diacylglycerol kinase family protein): involved in, IMP PMID:22275366; IEA
- RECQ4A (DNA helicase (RECQl4A)): involved in, IEP PMID:12856935
- CRA1 (RmlC-like cupins superfamily protein): involved in, IDA PMID:18768909; IBA; IEA
- AT2G23070 (Protein kinase superfamily protein): acts upstream of or within, IGI with CKA3, CKA2, CKA1 PMID:26025542
- AT1G18390 (Serine/Threonine kinase family catalytic domain protein): acts upstream of or within, IMP PMID:25533478
- PUB9 (plant U-box 9): involved in, IMP PMID:18552232
- AT1G02816 (pectinesterase (Protein of unknown function, DUF538)): involved in, IMP PMID:37631202; IBA
- LHCB2.2 (photosystem II light harvesting complex protein 2.2): involved in, IMP PMID:22143917
- CIP1 (COP1-interactive protein 1): acts upstream of or within, IMP PMID:27372427
- AT4G02360 (transmembrane protein, putative (Protein of unknown function, DUF538)): involved in, IMP PMID:37631202; IBA
- TOPP5 (type one serine/threonine protein phosphatase 5): acts upstream of or within, IGI with TOPP3, TOPP1, TOPP9, TOPP6 PMID:32948668
- FBH3 (basic helix-loop-helix (bHLH) DNA-binding superfamily protein): involved in, IDA PMID:23779086
- TMM (Leucine-rich repeat (LRR) family protein): involved in, IMP PMID:18434605; IMP PMID:24553751
- AT2G34340 (senescence regulator (Protein of unknown function, DUF584)): acts upstream of or within, IMP PMID:36044943
- AT5G58787 (RING/U-box superfamily protein): acts upstream of or within, IMP PMID:25913143

Shown not to apply (1):
- GLR3.4 (glutamate receptor 3.4): involved in, IEP PMID:15864638

Further genes annotated to more specific terms (119):
ABCG25, ABCG30, ABCG31, ABCG40, ABF1, ABF3, ABF4, ABH1, ABI4, ABO3, AFP1, ARAC1, ARF10, AT1G07160, AT1G18720, AT1G63490, AT1G67820, AT2G05050, AT2G28400, AT2G30020, AT2G41870, AT3G08870, AT3G11100, AT3G27140, AT3G57540,
AT4G08260, AT4G13630, AT5G13610, AT5G19680, ATX1, BBD1, BT2, CBL1, CBP20, CDPK1, CDPK6, CDPK9, CIPK15, CIPK3, CPK30, CPK32, CPK6, CPL1, CuAO1, DOG1, EDL3, EEL, FCLY, GCR1, GP ALPHA 1,
GPX3, HAT22, HAT9, HB5, HB6, HFR1, IBR5, ICE1, iqd21, KEG, KIN10, LEC1, LECRKA4.1, LECRKA4.2, LECRKA4.3, LTI65, LYK3, MAPKKK16, MAPKKK17, MAPKKK18, MAPKKK20, MED32, MKK3, MKK5, MLP423,
MPK3, MPK6, MPK9, MYB32, NF-YA5, NF-YB6, NF-YC3, NF-YC4, NF-YC9, NRP1, OCP3, OST1, PERK4, PLC1, PLDALPHA1, PP2C5, PP2CA, PRN, PUB8, PYL1, PYL10, PYL11, PYL12, PYL13, PYL2,
PYL3, PYL4, PYL5, PYL6, PYL7, PYR1, RBOH F, RCAR1, RCAR3, RCN1, ROP10, RPK1, SAL1, SFR6, SIP4, SNRK2.3, SOS5, SWP, UBA2A

GO term: cellular response to abscisic acid stimulus
Any process that results in a change in state or activity of a cell (in terms of movement, secretion, enzyme production, gene expression, etc.) as a result of an abscisic acid stimulus.
Identifier: GO:0071215
Parent terms: is a response to abscisic acid; is a cellular response to hormone stimulus; is a cellular response to lipid; is a cellular response to alcohol
Child terms with annotated genes: abscisic acid-activated signaling pathway (119)
